Organism: Homo sapiens
Source: miEAA, miRTarBase mature

microRNAs (1):
hsa-miR-34a-5p

microRNA set: NOL3
